GO term: cellular response to chloramphenicol
Species: Gallus gallus
Database: Gene Ontology annotations
Description: Any process that results in a change in state or activity of a cell (in terms of movement, secretion, enzyme production, gene expression, etc.) as a result of a chloramphenicol stimulus.
Identifier: GO:0072747
Parent terms: is a response to chloramphenicol; is a cellular response to nitrogen compound; is a cellular response to oxygen-containing compound
Aspect: biological process
Evidence codes: IDA direct assay

Genes annotated directly (2):
- TAS2R40 (taste 2 receptor member 40): involved in, IDA PMID:25180257
- TAS2R7 (taste receptor, type 2, member 7): involved in, IDA PMID:25180257
